# hematopoietic stem cell homeostasis

Organism: Mus musculus
Source: Gene Ontology annotations
Aspect: biological process
Evidence codes: IBA biological aspect of ancestor; IEA electronic annotation; IMP mutant phenotype; ISO sequence orthology

Any biological process involved in the maintenance of the steady-state number of hematopoietic stem cells within a population of cells.

Genes annotated directly (31):
- Tet2 (tet methylcytosine dioxygenase 2): acts upstream of or within, IMP PMID:21803851
- Fbxo21 (F-box protein 21): acts upstream of or within, IMP PMID:35987460
- Fstl1 (follistatin-like 1): acts upstream of or within, IMP PMID:26880577
- Glis2 (GLIS family zinc finger 2): acts upstream of or within, IMP PMID:26880577
- Stat4 (signal transducer and activator of transcription 4): acts upstream of or within, IMP PMID:26880577
- Septin4 (septin 4): involved in, IMP PMID:20952537
- Gprasp2 (G protein-coupled receptor associated sorting protein 2): acts upstream of or within, IMP PMID:26880577
- Bmi1 (Bmi1 proto-oncogene, polycomb ring finger): acts upstream of or within, ISO
- P2ry14 (purinergic receptor P2Y, G-protein coupled, 14): acts upstream of or within, IMP PMID:26880577
- Nbea (neurobeachin): acts upstream of or within, IMP PMID:26880577
- Ccn3 (cellular communication network factor 3): involved in, IEA; ISO
- Znhit1 (zinc finger, HIT domain containing 1): involved in, IMP PMID:32694618
- Myct1 (myc target 1): acts upstream of or within, IMP PMID:26880577
- Mtch2 (mitochondrial carrier 2): acts upstream of or within, IMP PMID:26219591
- Emcn (endomucin): acts upstream of or within, IMP PMID:26880577
- Sox4 (SRY (sex determining region Y)-box 4): acts upstream of or within, IMP PMID:26880577
- Armcx1 (armadillo repeat containing, X-linked 1): acts upstream of or within, IMP PMID:26880577
- Bap1 (Brca1 associated protein 1): involved in, IMP PMID:22878500
- Cadps2 (Ca2+-dependent activator protein for secretion 2): acts upstream of or within, IMP PMID:26880577
- Smarca2 (SWI/SNF related BAF chromatin remodeling complex subunit ATPase 2): acts upstream of or within, IMP PMID:26880577
- Crispld1 (cysteine-rich secretory protein LCCL domain containing 1): acts upstream of or within, IMP PMID:26880577
- Zfp251 (zinc finger protein 251): acts upstream of or within, IMP PMID:26880577
- Ubap2l (ubiquitin-associated protein 2-like): acts upstream of or within, IMP PMID:25185265; ISO | involved in, IBA
- Adar (adenosine deaminase, RNA-specific): acts upstream of or within, IMP (occurs in liver) PMID:19060901; IMP (occurs in bone marrow) PMID:19060901
- Ext1 (exostosin glycosyltransferase 1): acts upstream of or within, IMP PMID:25202142
- Arhgef5 (Rho guanine nucleotide exchange factor 5): acts upstream of or within, IMP PMID:26880577
- Nle1 (notchless homolog 1): acts upstream of or within, IMP (occurs in bone marrow) PMID:24062412
- Adgrg1 (adhesion G protein-coupled receptor G1): acts upstream of or within, IMP PMID:26880577
- Tcirg1 (T cell, immune regulator 1, ATPase, H+ transporting, lysosomal V0 protein A3): acts upstream of or within, IMP PMID:22351931
- Foxa3 (forkhead box A3): acts upstream of or within, IMP PMID:26880577
- Diaph3 (diaphanous related formin 3): acts upstream of or within, IMP PMID:32576838

Identifier: GO:0061484
Parent terms: is a homeostasis of number of cells
